S-lactaldehyde reductase activity
Escherichia coli K-12, Gene Ontology annotations

Catalysis of the reaction: (S)-propane-1,2-diol + NAD+ = (S)-lactaldehyde + NADH + H+.

Identifier: GO:0052661
Parent terms: is a lactaldehyde reductase activity
Aspect: molecular function
Evidence codes: IEA electronic annotation

Genes annotated directly (1):
- fucO (L-1,2-propanediol oxidoreductase): enables, IEA
